NAD(P)H oxidase H2O2-forming activity (GO:0016174)
Homo sapiens, miEAA, GO Annotations indirect mature

microRNAs (62):
hsa-miR-105-5p, hsa-miR-106a-3p, hsa-miR-1199-5p, hsa-miR-1225-3p, hsa-miR-1233-3p, hsa-miR-124-3p, hsa-miR-1250-3p, hsa-miR-148b-3p, hsa-miR-149-5p, hsa-miR-155-5p, hsa-miR-182-3p, hsa-miR-26b-5p, hsa-miR-302c-5p, hsa-miR-302f, hsa-miR-3074-5p, hsa-miR-30c-5p, hsa-miR-3143, hsa-miR-3182, hsa-miR-3185, hsa-miR-32-3p, hsa-miR-3201, hsa-miR-34a-5p, hsa-miR-372-5p, hsa-miR-373-3p, hsa-miR-4303,
hsa-miR-4421, hsa-miR-4438, hsa-miR-4469, hsa-miR-4659a-3p, hsa-miR-4659b-3p, hsa-miR-4661-3p, hsa-miR-4778-3p, hsa-miR-4803, hsa-miR-484, hsa-miR-501-3p, hsa-miR-502-3p, hsa-miR-5089-5p, hsa-miR-513b-3p, hsa-miR-5193, hsa-miR-555, hsa-miR-5699-3p, hsa-miR-6504-3p, hsa-miR-660-3p, hsa-miR-6740-3p, hsa-miR-6748-3p, hsa-miR-6749-3p, hsa-miR-6751-3p, hsa-miR-6768-5p, hsa-miR-6791-3p, hsa-miR-6793-3p,
hsa-miR-6807-5p, hsa-miR-6829-3p, hsa-miR-6847-5p, hsa-miR-6849-3p, hsa-miR-7151-3p, hsa-miR-7152-5p, hsa-miR-7853-5p, hsa-miR-7977, hsa-miR-877-3p, hsa-miR-9-5p, hsa-miR-99a-5p, hsa-miR-99b-5p
